sclerotome development
Danio rerio, Gene Ontology annotations

The progression of the sclerotome over time, from its initial formation to the mature structure. The sclerotome is the portion of the somite that will give rise to a vertebra.

Identifier: GO:0061056
Parent terms: is a mesenchyme development; part of somite development
Aspect: biological process
Evidence codes: IGI genetic interaction; IMP mutant phenotype; ISS sequence or structural similarity

Genes annotated directly (5):
- dlc (deltaC): acts upstream of or within, IGI with ZFIN:ZDB-GENO-100412-15, ZFIN:ZDB-MRPHLNO-070614-5 PMID:25230933
- dld (deltaD): acts upstream of or within, IGI with ZFIN:ZDB-MRPHLNO-070614-5, ZFIN:ZDB-MRPHLNO-081030-1 PMID:25230933
- fbxl18 (F-box and leucine rich repeat protein 18): acts upstream of or within, IMP PMID:28630873
- meox1 (mesenchyme homeobox 1): involved in, ISS
- tle3a (TLE family member 3, transcriptional corepressor a): acts upstream of or within, IMP PMID:28630873
